RNA polymerase II core promoter sequence-specific DNA binding
Bos taurus, Gene Ontology annotations

Binding to a DNA sequence that is part of the core promoter of a RNA polymerase II-transcribed gene.

Identifier: GO:0000979
Parent terms: is a RNA polymerase II transcription regulatory region sequence-specific DNA binding; is a core promoter sequence-specific DNA binding
Aspect: molecular function
Evidence codes: IBA biological aspect of ancestor; IEA electronic annotation; ISS sequence or structural similarity

Genes annotated directly (2):
- GTF2A1L (general transcription factor IIA subunit 1 like): enables, IBA
- GTF2B (general transcription factor IIB): enables, IBA; ISS

Genes annotated directly: enables, IEA (12):
- HDAC1 (histone deacetylase 1)
- RUVBL2 (RuvB like AAA ATPase 2)
- TBPL1 (TATA-box binding protein like 1)
- H2AZ1 (H2A.Z variant histone 1)
- CEBPB (CCAAT enhancer binding protein beta)
- AR (androgen receptor)
- GTF2A1 (general transcription factor IIA subunit 1)
- RELA (RELA proto-oncogene, NF-kB subunit)
- FOS (Fos proto-oncogene, AP-1 transcription factor subunit)
- GBX2 (gastrulation brain homeobox 2)
- RFX7 (regulatory factor X7)
- POU2F1 (POU class 2 homeobox 1)
